Relations of Homo sapiens PEA15 in curated interaction databases, through Pathway Commons

PEA15 interacts with ABCD4 (IntAct/BioGRID/HPRD) [PMID 16169070]; AK9 (IntAct/HPRD) [PMID 16169070]; AKT1 (BIND/HPRD) [PMID 12808093]; ANKRD11 (BioGRID) [PMID 33961781]; ATP1B3 (BioGRID) [PMID 24710276]; BCAT2 (IntAct/BioGRID) [PMID 30021884]; CACYBP (BioGRID) [PMID 24710276]; CAMK2G (HPRD) [PMID 12808093]; CASP8 (BioGRID/HPRD) [PMID 10442631, 10493725]; CCDC6 (BioGRID) [PMID 32062451]; CEP120 (BioGRID) [PMID 24710276]; CEP170 (IntAct/BioGRID) [PMID 26638075]; CLASP2 (BioGRID) [PMID 33961781]; COPS5 (BioGRID) [PMID 24710276]; DCAF13 (BioGRID) [PMID 33961781]; DDX46 (BioGRID) [PMID 33961781]; DIDO1 (BioGRID) [PMID 33961781]; DNAJB1 (BioGRID) [PMID 24710276]; DNTTIP2 (BioGRID) [PMID 33961781]; DYRK1A (BioGRID) [PMID 24710276]; ELOA (BioGRID) [PMID 33961781]; ESF1 (BioGRID) [PMID 33961781]; FADD (BioGRID/HPRD) [PMID 10442631, 10493725]; FAM133B (BioGRID) [PMID 33961781]; FAS (BioGRID) [PMID 16554480].
PEA15 interacts with FBF1 (IntAct/BioGRID) [PMID 26638075]; GEMIN5 (BioGRID) [PMID 33961781]; HABP4 (BioGRID) [PMID 33961781]; HNRNPL (BioGRID) [PMID 28611215]; HTRA2 (HPRD) [PMID 15328349]; IQCB1 (IntAct/BioGRID) [PMID 21565611]; KLHL12 (BioGRID) [PMID 24710276]; L1CAM (IntAct/BioGRID/HPRD) [PMID 16169070]; LGR4 (BioGRID) [PMID 24639526]; LSM14A (BioGRID) [PMID 33961781]; LUC7L2 (IntAct/BioGRID/HPRD) [PMID 16169070]; MAP9 (BioGRID) [PMID 33961781]; MAPK1 (IntAct/BioGRID/HPRD) [PMID 11702783, 17255949, 22213050, 32296183, 33961781]; MAPK3 (BIND/IntAct/BioGRID/HPRD) [PMID 11702783, 21900206, 32296183, 33961781]; MAPT (IntAct) [PMID 35063084]; MFAP1 (BioGRID) [PMID 33961781]; MTIF3 (BioGRID) [PMID 24710276]; OSBPL1A (BioGRID) [PMID 24710276]; OSTN (BioGRID) [PMID 33961781]; PABPC4L (BioGRID) [PMID 33961781]; PANK4 (IntAct/HPRD) [PMID 16169070]; PCF11 (BioGRID) [PMID 33961781]; PCM1 (BioGRID) [PMID 32062451]; PDE4DIP (BioGRID) [PMID 24710276]; PDPK1 (IntAct/BioGRID) [PMID 21900206].
PEA15 interacts with PFN1 (BIND); PGM1 (BioGRID) [PMID 24710276]; PLD1 (BioGRID/HPRD) [PMID 10926929, 24710276]; PLD2 (BioGRID/HPRD) [PMID 10926929]; PPP4R3A (BioGRID) [PMID 24710276]; PRKCA (HPRD) [PMID 9721757]; PRPF38A (BioGRID) [PMID 33961781]; PRPF38B (BioGRID) [PMID 33961781]; PRRC2A (BioGRID) [PMID 33961781]; PUS3 (BioGRID) [PMID 24710276]; RAMAC (BioGRID) [PMID 24710276]; RBM26 (BioGRID) [PMID 33961781]; RBMXL1 (BioGRID) [PMID 33961781]; RET (BioGRID) [PMID 32062451]; RPN2 (BioGRID) [PMID 36168628]; RPS6KA3 (BIND/BioGRID/HPRD) [PMID 12796492, 22213050]; RPSA (BioGRID) [PMID 21895963]; RRP36 (BioGRID) [PMID 33961781]; RSL24D1 (BioGRID) [PMID 24710276]; SAFB (BioGRID) [PMID 33961781]; SAFB2 (BioGRID) [PMID 33961781]; SLTM (BioGRID) [PMID 33961781]; SMYD5 (IntAct/BioGRID) [PMID 30021884]; SNCA (BioGRID) [PMID 36634849]; SNIP1 (BioGRID) [PMID 33961781].
PEA15 interacts with SNRNP27 (BioGRID) [PMID 33961781]; SNRPG (BioGRID) [PMID 24710276]; SON (BioGRID) [PMID 24710276]; STAU1 (BioGRID) [PMID 36232890]; STIL (IntAct/BioGRID) [PMID 26638075]; TALDO1 (BioGRID) [PMID 24710276]; TENT4B (BioGRID) [PMID 24710276]; TERF2IP (IntAct/BioGRID) [PMID 21044950]; TJP1 (BioGRID) [PMID 24710276]; TNFSF10 (BioGRID) [PMID 19432816]; TOMM34 (BioGRID) [PMID 33961781]; TRAPPC13 (BioGRID) [PMID 24710276]; TRIM67 (BioGRID) [PMID 36215168]; UTP11 (BioGRID) [PMID 33961781]; WBP11 (BioGRID) [PMID 33961781]; ZC3H13 (BioGRID) [PMID 33961781]; ZC3H4 (BioGRID) [PMID 33961781].